Organism: Homo sapiens
Source: TFLink, small-scale evidence

Targets (11):
- CDH13 (cadherin 13): inferred by curator [TRED]; PMID 17202159
- CTCF (CCCTC-binding factor): chromatin immunoprecipitation assay, inferred by curator [GTRD, ReMap, TRRUST]; PMID 21912613, 29087512, 29126285, 27924024
- EGFR (epidermal growth factor receptor): chromatin immunoprecipitation assay, inferred by curator [GTRD, ReMap, TRRUST]; PMID 29087512, 17881446, 29126285, 27924024
- FYN (FYN proto-oncogene, Src family tyrosine kinase): chromatin immunoprecipitation assay, inferred by curator [GTRD, TRED]; PMID 27924024, 17202159
- MYB (MYB proto-oncogene, transcription factor): chromatin immunoprecipitation assay, inferred by curator [GTRD, ReMap, TRED, TRRUST]; PMID 29126285, 9694711, 27924024, 17202159, 29087512
- MYC (MYC proto-oncogene, bHLH transcription factor): chromatin immunoprecipitation assay, inferred by curator [FANTOM4_via_DoRothEA, GTRD, ReMap]; PMID 29126285, 9694711, 12695333, 20211142, 27924024
- NFKB1 (nuclear factor kappa B subunit 1): chromatin immunoprecipitation assay, inferred by curator [GTRD, ReMap, TRRUST]; PMID 29126285, 11387332, 27924024, 14573596, 29087512, 7896265
- NFKB2 (nuclear factor kappa B subunit 2): chromatin immunoprecipitation assay, inferred by curator [GTRD, ReMap, TRED]; PMID 29126285, 27924024, 17202159
- PIR (pirin): chromatin immunoprecipitation assay, inferred by curator [GTRD, TRED]; PMID 27924024, 17202159
- RELA (RELA proto-oncogene, NF-kB subunit): chromatin immunoprecipitation assay, inferred by curator [GTRD, ReMap, TRRUST]; PMID 29126285, 11387332, 27924024, 29087512, 7896265
- SELP (selectin P): inferred by curator [TRED]; PMID 17202159

Transcription factor: BCL3 (BCL3 transcription coactivator)
